Acyl chain remodelling of PE
Homo sapiens, Harmonizome dataset Reactome Pathways 2024

Link: https://reactome.org/PathwayBrowser/#/R-HSA-1482839
Set type: pathway
Association: protein-pathway associations from curated pathways
Measurement: association by literature curation

Genes (29):
ABHD4, LPCAT3, LPCAT4, MBOAT1, MBOAT2, PLA2G10, PLA2G12A, PLA2G1B, PLA2G2A, PLA2G2D, PLA2G2E, PLA2G2F, PLA2G3, PLA2G4A, PLA2G4B, PLA2G4C, PLA2G4D, PLA2G4E, PLA2G4F, PLA2G5, PLA2G6, PLA2R1, PLAAT1, PLAAT2, PLAAT3,
PLAAT4, PLAAT5, PLBD1, PNPLA8
